Organism: Homo sapiens
Source: Rat Genome Database Pathway Ontology annotations
Evidence codes: EXP inferred from experiment

Genes annotated directly: EXP from SMPDB (14):
- AKR1B1 (aldo-keto reductase family 1 member B)
- B4GALT1 (beta-1,4-galactosyltransferase 1)
- G6PC1 (glucose-6-phosphatase catalytic subunit 1)
- GAA (alpha glucosidase)
- GALE (UDP-galactose-4-epimerase)
- GALK1 (galactokinase 1)
- GALT (galactose-1-phosphate uridylyltransferase)
- GCK (glucokinase)
- GLA (galactosidase alpha)
- GLB1 (galactosidase beta 1)
- HK1 (hexokinase 1)
- LCT (lactase)
- PGM1 (phosphoglucomutase 1)
- UGP2 (UDP-glucose pyrophosphorylase 2)

Pathway: galactosemia pathway
A galactosemia resulting from defects in the galactose-1-phosphate uridylyltransferase enzyme GALT.
Identifier: PW:0002092
Synonyms: classic galactosemia pathway; galactose-1-phosphate uridylyl transferase deficiency pathway; GALT deficiency pathway
Parent terms: is a galactosemias pathway
